Organism: Homo sapiens
Source: ChEA3 tissue library, hematopoietic
Content: genes co-expressed with the factor in samples of this tissue

Co-expressed genes (300):
RP11-346J10.3, RP11-188P8.3, AC011295.1, AC009965.1, TSNAXIP1, RP11-417B4.3, AC006116.13, MRPS10P2, ZMYND12, RPL21P65, RP4-791C19.1, OR10X1, ZNF723, HMGN2P10, ZNF510, ZNF2, SPATA16, RP3-393E18.3, GPR142, MTND2P16, UPRT, SUMO2P13, HSD17B1P1, AC090960.1, PA2G4P3,
AC093162.3, KRT18P64, OR9A3P, RP11-272G22.3, OR2L9P, LRATD2, UQCRFS1P2, RP11-903H12.5, MARK3P3, RP11-211G3.2, SPCS2P1, AC024937.6, ANOS1, LRRC37A12P, GTF2IP22, FAM27B, TMEM150A, MGAT5, WRAP53, PLA2G4A, MIPEPP3, H2AC9P, ANKRD34A, SDHAF1, RP11-350E12.5,
TXNRD3, SPDYE19P, NYAP1, PRPS1L1, CPTP, KLHL9, RPL23AP33, RP11-373F14.1, ABCD3, ZNF804B, RP11-12P19.2, RP11-155G14.1, PRYP5, ZIC5, KDM3A, UBE2E1, POM121L14P, FZD6, MSL3B, U47924.6, AC093106.6, NAT10, RPL12P48, ATP5MC1P4, RP11-440D17.5,
RP11-458I7.1, RP11-146B14.1, ADAMTS6, RP11-344L21.1, DPYS, RPS8P6, UBE2Q2, ZNF473, NDN, RP11-52I18.1, UBXN10, U82695.9, MAMSTR, PRKAG2, LRRC70, MIS18A, HYLS1, TUBB8P8, CCL3P1, GMPPA, RNASE4, SPINDOC, GS1-531I17.3, GAPDHP20, H2BC8,
RGP1, AP2A2, TRAPPC10, ABLIM2, KLHL29, EEF2K, SAP18P2, RPL7P48, CFAP44, METAP2, RP11-365D23.2, BTBD10, RP3-507I15.1, PARP3, SERPINB6, ZBTB45P1, RNLS, MTND2P31, RNASEH2C, SOCS2P1, SLC16A9, ZXDB, RPL12P42, POLRMTP1, ERMAP,
RNF214, PPP2R5E, TRMT5, VPS26BP1, UNC45A, RPL21P54, ZBTB6, MLLT10P2, AC016700.6, KDM8, TXNDC16, MAP3K4, WDCP, AF146191.6, ATIC, RP1-203P18.1, CSE1L, GALNT5, CCT7, HNRNPA1P50, C1orf50, RP11-603J24.9, TEX56P, PC, ERI2,
TMEM177, THPO, MAT2A, RP11-407N17.3, ERCC6L, CUTC, HES1, ASXL2, SOSTDC1, RP11-346C16.6, LYRM2, MLLT10P1, OR2L8, UPF3AP2, CCDC175, CSDE1, AP000593.6, IFITM4P, CTSF, RP11-193H5.7, RP11-25H11.1, PVRIG2P, AC133644.3, XPOT, MTCO1P31,
AC068279.3, SNX7, NAA50, TEX15, FADS1, TRIM9, HNRNPA1P45, TRIP6, YWHAG, SLC25A3, LRRC39, MRPS2, FAM168B, SLC7A1, FABP5P2, AC108039.3, OS9, RP11-76E16.2, ALCAM, BSNDP2, RP13-926M18.1, DDX49, AJAP1, PRDM16, PLPP4,
CCDC74BP1, ESRRA, CISD1, SAC3D1, PRRC1, RPS23P2, FASTKD3, RP11-1113L8.7, ODC1, ZNF580, RP13-93L13.1, SRSF1, RP11-318G8.2, RAN, UBA1, RACGAP1, SMC4, RP11-163E9.2, AC009237.11, ZNF565, YBX1, RP11-801G16.2, RPS10P20, CDC42EP4, HIGD2B,
HNRNPA1P38, CA1, DPY19L1, OXSM, DLGAP5, GCC1, DSTNP2, PGBDF, KHDRBS1, IFT70A, PDXDC1, PSMD6, HEBP2, PA2G4, ANLN, ROCK1, GSTT2B, MINPP1, HNRNPCP6, KRTAP5-3, HNRNPD, ITGB1, NPM1, SEPTIN7P8, ARPC3P1,
DNAJA4, RP11-112N23.1, TMEM167A, MOAP1, RPL6, CFAP68, KCNJ12, PSAT1, HNRNPK, SPAG9, CTD-2275D10.2, ZCCHC24, TMSB4Y, UBTFL8, EID3, RNF182, RHAG, MS4A15, YY2, PSEN1, ZFAND1, SLC25A17, CTB-23I7.2, RP11-562I5.1, VN1R42P,
RADIL, ECE1, EPDR1, SPESP1, EIF4G2, HNRNPC, TULP3, AC096664.1, CEP131, ZNF887P, PRKAR2B, TRIM3, RNF175, SCAF4, SERBP1, CMPK2, UPK3B, CLTC, RP11-24H1.1, HMGN2P30, TFDP1, HCN3, RBM22, VAV3, SMC1A

Transcription factor: ZNF436 (zinc finger protein 436)
